Organism: Xenopus laevis
Source: Gene Ontology annotations
Aspect: molecular function
Evidence codes: IEA electronic annotation; ISS sequence or structural similarity

Genes annotated directly (5):
- lrrc47.L (leucine rich repeat containing 47 L homeolog): enables, IEA
- farsa.S (phenylalanyl-tRNA synthetase subunit alpha S homeolog): enables, IEA; ISS
- fars2.L (phenylalanyl-tRNA synthetase 2, mitochondrial L homeolog): enables, IEA
- farsb.L (phenylalanyl-tRNA synthetase subunit beta L homeolog): enables, IEA
- farsa.L (phenylalanyl-tRNA synthetase subunit alpha L homeolog): enables, IEA; ISS

GO term: phenylalanine-tRNA ligase activity
Catalysis of the reaction: ATP + L-phenylalanine + tRNA(Phe) = AMP + diphosphate + L-phenylalanyl-tRNA(Phe).
Identifier: GO:0004826
Synonyms: phenylalanyl-tRNA synthetase activity
Parent terms: is a aminoacyl-tRNA ligase activity
